t47
Homo sapiens, Harmonizome dataset GeneRIF Biological Term Annotations

Set type: biological term
Association: gene-biological term associations from literature-supported statements describing functions of genes
Measurement: association by literature curation

Genes (7):
TNFRSF10D, TNFRSF10A, CLDN1, CTNNB1, TNFRSF10B, SLC25A5, CDH1
